Organism: Homo sapiens
Source: DSigDB
Evidence: PubChem bioassay activity

Targets (12):
- BCL2L1 (BCL2 like 1)
- CASP6 (caspase 6): AC50_uM 11.51 uM
- DRD1 (dopamine receptor D1)
- DRD2 (dopamine receptor D2)
- DRD3 (dopamine receptor D3)
- EHMT2 (euchromatic histone lysine methyltransferase 2): Potency 10.0 uM
- GSTO1 (glutathione S-transferase omega 1)
- HCRTR1 (hypocretin receptor 1)
- HTR5A (5-hydroxytryptamine receptor 5A)
- MCL1 (MCL1 apoptosis regulator, BCL2 family member)
- PADI4 (peptidyl arginine deiminase 4)
- RAD54L (RAD54 like)

Compound: Methysergide maleate salt
